# protein transport from ciliary membrane to plasma membrane

Organism: Mus musculus
Source: Gene Ontology annotations
Aspect: biological process
Evidence codes: IMP mutant phenotype

The directed movement of protein from ciliary membrane to plasma membrane.

Genes annotated directly (3):
- Arl6 (ADP-ribosylation factor-like 6): acts upstream of or within, IMP PMID:22139371
- Rilpl1 (Rab interacting lysosomal protein-like 1): involved in, IMP PMID:23264467
- Rilpl2 (Rab interacting lysosomal protein-like 2): involved in, IMP PMID:23264467

Identifier: GO:1903445
Parent terms: is a protein transport within lipid bilayer; is a establishment of protein localization to plasma membrane; is a protein localization to plasma membrane
